Organism: Drosophila melanogaster
Source: Gene Ontology annotations
Aspect: cellular component
Evidence codes: IEA electronic annotation

Genes annotated directly (1):
- MrgBP (MRG/MORF4L binding protein): part of, IEA

Further genes annotated to more specific terms (20):
- Act87E (Actin 87E)
- Bap55 (Brahma associated protein 55kD)
- Brd8 (Bromodomain containing 8)
- CG1894 (uncharacterized protein)
- CG2652 (uncharacterized protein)
- D12 (D12)
- DMAP1 (DNA methyltransferase 1 associated protein 1)
- dom (domino)
- E(Pc) (Enhancer of Polycomb)
- Eaf6 (Esa1-associated factor 6)
- ear (ENL/AF9-related)
- Gas41 (Gas41)
- Ing3 (Inhibitor of growth family, member 3)
- mof (males absent on the first)
- MRG15 (MORF-related gene 15)
- Nipped-A (Nipped-A)
- pont (pontin)
- rept (reptin)
- Tip60 (Tat interactive protein 60kDa)
- YL-1 (YL-1)

GO term: H4/H2A histone acetyltransferase complex
A multisubunit complex that catalyzes the acetylation of histones H4 and H2A.
Identifier: GO:0043189
Synonyms: H4/H2A HAT complex
Parent terms: is a H4 histone acetyltransferase complex
Child terms with annotated genes: NuA4 histone acetyltransferase complex (21)
